Organism: Homo sapiens
Source: Harmonizome dataset HPO Gene-Disease Associations
Set type: phenotype
Association: gene-phenotype associations by mapping disease genes to disease phenotypes
Measurement: association by data aggregation

Genes (27):
- ALS2 (alsin Rho guanine nucleotide exchange factor ALS2)
- ASAH1 (N-acylsphingosine amidohydrolase 1)
- C19orf12 (chromosome 19 open reading frame 12)
- C9orf72 (C9orf72-SMCR8 complex subunit)
- DCTN1 (dynactin subunit 1)
- FIG4 (FIG4 phosphoinositide 5-phosphatase)
- GBE1 (1,4-alpha-glucan branching enzyme 1)
- GLE1 (GLE1 RNA export mediator)
- IGHMBP2 (immunoglobulin mu DNA binding protein 2)
- MAPT (microtubule associated protein tau)
- MATR3 (matrin 3)
- PFN1 (profilin 1)
- PLEKHG5 (pleckstrin homology and RhoGEF domain containing G5)
- PNPLA6 (patatin like domain 6, lysophospholipase)
- POLR3A (RNA polymerase III subunit A)
- PSEN1 (presenilin 1)
- SCP2 (sterol carrier protein 2)
- SETX (senataxin)
- SIGMAR1 (sigma receptor chaperone 1)
- SMN1 (survival of motor neuron 1, telomeric)
- SOD1 (superoxide dismutase 1)
- TFG (trafficking from ER to golgi regulator)
- TREM2 (triggering receptor expressed on myeloid cells 2)
- TYROBP (transmembrane immune signaling adaptor TYROBP)
- UBA1 (ubiquitin like modifier activating enzyme 1)
- UBQLN2 (ubiquilin 2)
- VRK1 (VRK serine/threonine kinase 1)

Gene list: abnormal motor neuron morphology
Any structural anomal that affects the motor neuron. (Human Phenotype Ontology, HP_0002450)
Link: http://compbio.charite.de/hpoweb/showterm?id=HP:0002450
